mitotic recombination-dependent replication fork processing
Candida albicans SC5314, Gene Ontology annotations

Replication fork processing that includes recombination between DNA near the arrested fork and homologous sequences. Proteins involved in homologous recombination are required for replication restart.

Identifier: GO:1990426
Synonyms: homologous recombination-dependent replication fork processing; mitotic recombination involved in collapsed replication fork processing; mitotic recombination involved in recovery from replication fork arrest; mitotic recombination involved in recovery from replication fork stalling
Parent terms: is a replication fork processing; is a mitotic DNA replication maintenance of fidelity
Aspect: biological process
Evidence codes: IEA electronic annotation

Genes annotated directly: acts upstream of or within, IEA (9):
CAALFM_C205220CA CAALFM_C305010CA CAC2 PIF1 RAD50 RAD51 RAD52 RPN10 SMT3
